microRNA set: AADN04006382.1
Species: Gallus gallus
Database: miEAA, miRBase Chromosomes precursor

microRNAs (1):
gga-mir-6662
